microRNA set: GO0001076 rna polymerase ii transcription factor binding transcription factor activity
Species: Rattus norvegicus
Database: miEAA, miRWalk GO mature

microRNAs (3):
rno-miR-1-3p rno-miR-145-5p rno-miR-9a-5p
